mature teratoma
Homo sapiens, Harmonizome dataset DISEASES Text-mining Gene-Disease Association Evidence Scores

Set type: disease
Association: gene-disease associations from automated text-mining of biomedical literature
Measurement: association by text-mining

Genes (69):
- AFP (alpha fetoprotein)
- DDIT4L (DNA damage inducible transcript 4 like)
- WASF2 (WASP family member 2)
- POU5F1 (POU class 5 homeobox 1)
- HERC5 (HECT and RLD domain containing E3 ubiquitin protein ligase 5)
- PAGE5 (PAGE family member 5)
- SRA1 (steroid receptor RNA activator 1)
- HAUS3 (HAUS augmin like complex subunit 3)
- SLAMF6 (SLAM family member 6)
- PPP2R2A (protein phosphatase 2 regulatory subunit Balpha)
- SMUG1 (single-strand-selective monofunctional uracil-DNA glycosylase 1)
- ENO2 (enolase 2)
- RNH1 (ribonuclease/angiogenin inhibitor 1)
- TWIST2 (twist family bHLH transcription factor 2)
- BANK1 (B cell scaffold protein with ankyrin repeats 1)
- NECTIN2 (nectin cell adhesion molecule 2)
- POU5F1B (POU class 5 homeobox 1B)
- PSG9 (pregnancy specific beta-1-glycoprotein 9)
- SNAI2 (snail family transcriptional repressor 2)
- ELOVL6 (ELOVL fatty acid elongase 6)
- TP53 (tumor protein p53)
- YARS1 (tyrosyl-tRNA synthetase 1)
- IMMT (inner membrane mitochondrial protein)
- KRT20 (keratin 20)
- GFAP (glial fibrillary acidic protein)
- KRT7 (keratin 7)
- MLANA (melan-A)
- CD226 (CD226 molecule)
- TG (thyroglobulin)
- AVP (arginine vasopressin)
- WIPF2 (WAS/WASL interacting protein family member 2)
- SEM1 (SEM1 26S proteasome subunit)
- MEIS1 (Meis homeobox 1)
- ALPG (alkaline phosphatase, germ cell)
- ALPP (alkaline phosphatase, placental)
- ALPL (alkaline phosphatase, biomineralization associated)
- S100P (S100 calcium binding protein P)
- PITX1 (paired like homeodomain 1)
- SYP (synaptophysin)
- NR5A1 (nuclear receptor subfamily 5 group A member 1)
- IFNA21 (interferon alpha 21)
- IFNA17 (interferon alpha 17)
- LIPE (lipase E, hormone sensitive type)
- FANCD2 (FA complementation group D2)
- CXCL11 (C-X-C motif chemokine ligand 11)
- DSP (desmoplakin)
- GRIN2A (glutamate ionotropic receptor NMDA type subunit 2A)
- IGF2 (insulin like growth factor 2)
- CHEK2 (checkpoint kinase 2)
- GCH1 (GTP cyclohydrolase 1)
- MIR146A (microRNA 146a)
- B3GAT1 (beta-1,3-glucuronyltransferase 1)
- CSH1 (chorionic somatomammotropin hormone 1)
- MUC6 (mucin 6, oligomeric mucus/gel-forming (gene/pseudogene))
- AMACR (alpha-methylacyl-CoA racemase)
- CD276 (CD276 molecule)
- MCAM (melanoma cell adhesion molecule)
- CSH2 (chorionic somatomammotropin hormone 2)
- CALD1 (caldesmon 1)
- NKX2-1 (NK2 homeobox 1)
- PTPRC (protein tyrosine phosphatase receptor type C)
- SMO (smoothened, frizzled class receptor)
- KLF4 (KLF transcription factor 4)
- EPCAM (epithelial cell adhesion molecule)
- ABCB1 (ATP binding cassette subfamily B member 1)
- GAST (gastrin)
- PRL (prolactin)
- CD34 (CD34 molecule)
- CALCA (calcitonin related polypeptide alpha)
